Organism: Xenopus laevis
Source: Gene Ontology annotations
Aspect: biological process
Evidence codes: IEA electronic annotation; ISS sequence or structural similarity

Genes annotated directly (1):
- crk.L (v-crk avian sarcoma virus CT10 oncogene homolog L homeolog): acts upstream of or within, ISS

Genes annotated directly: acts upstream of or within, IEA (4):
- abl1.S (ABL proto-oncogene 1, non-receptor tyrosine kinase S homeolog)
- baiap2.L (BAI1-associated protein 2 L homeolog)
- rock2.L (Rho-associated, coiled-coil containing protein kinase 2 L homeolog)
- rock2.S (Rho-associated, coiled-coil containing protein kinase 2 S homeolog)

Further genes annotated to more specific terms (75):
- abitram.S (actin binding transcription modulator S homeolog)
- ap1ar.L (adaptor related protein complex 1 associated regulatory protein L homeolog)
- ap1ar.S (adaptor related protein complex 1 associated regulatory protein S homeolog)
- arhgef10.L (Rho guanine nucleotide exchange factor 10 L homeolog)
- arhgef10.S (Rho guanine nucleotide exchange factor 10 S homeolog)
- arhgef10l.L (Rho guanine nucleotide exchange factor 10 like L homeolog)
- arpc5.L (actin related protein 2/3 complex subunit 5 L homeolog)
- arpc5l.L (actin related protein 2/3 complex subunit 5-like L homeolog)
- arpc5l.S (actin related protein 2/3 complex subunit 5-like S homeolog)
- arpin.L (actin related protein 2/3 complex inhibitor L homeolog)
- baiap2l1.L (BAI1 associated protein 2 like 1 L homeolog)
- baiap2l1.S (BAI1 associated protein 2 like 1 S homeolog)
- capza1.L (capping actin protein of muscle Z-line subunit alpha 1 L homeolog)
- capza2.L (capping actin protein of muscle Z-line subunit alpha 2 L homeolog)
- capza2.S (capping actin protein of muscle Z-line subunit alpha 2 S homeolog)
- capzb.L (capping actin protein of muscle Z-line subunit beta L homeolog)
- capzb.S (capping actin protein of muscle Z-line subunit beta S homeolog)
- cyfip1.L (cytoplasmic FMR1 interacting protein 1 L homeolog)
- cyfip2.S (cytoplasmic FMR1 interacting protein 2 S homeolog)
- cyria.L (CYFIP related Rac1 interactor A L homeolog)
- cyria.S (CYFIP related Rac1 interactor A S homeolog)
- cyrib.L (CYFIP related Rac1 interactor B L homeolog)
- ect2.L (epithelial cell transforming 2 L homeolog)
- ect2.S (epithelial cell transforming 2 S homeolog)
- evl.L (Enah/Vasp-like L homeolog)
- evl.S (Enah/Vasp-like S homeolog)
- fchsd1.S (FCH and double SH3 domains 1 S homeolog)
- fchsd2.L (FCH and double SH3 domains 2 L homeolog)
- gsn.L (gelsolin L homeolog)
- gsn.S (gelsolin S homeolog)
- hip1.S (huntingtin interacting protein 1 S homeolog)
- hip1r.L (huntingtin interacting protein 1 related L homeolog)
- hip1r.S (huntingtin interacting protein 1 related S homeolog)
- itgb1.S (integrin subunit beta 1 S homeolog)
- kank1.L (KN motif and ankyrin repeat domains 1 L homeolog)
- kank1.S (KN motif and ankyrin repeat domains 1 S homeolog)
- kank2.L (KN motif and ankyrin repeat domains 2 L homeolog)
- kank2.S (KN motif and ankyrin repeat domains 2 S homeolog)
- kank3.L (KN motif and ankyrin repeat domains 3 L homeolog)
- kank3.S (KN motif and ankyrin repeat domains 3 S homeolog)
- kank4.L (KN motif and ankyrin repeat domains 4 L homeolog)
- kank4.S (KN motif and ankyrin repeat domains 4 S homeolog)
- limch1.L (LIM and calponin homology domains 1 L homeolog)
- lmod1.S (leiomodin 1 S homeolog)
- lmod2.L (leiomodin 2 L homeolog)
- lmod2.S (leiomodin 2 S homeolog)
- lmod3.L (leiomodin 3 L homeolog)
- lmod3.S (leiomodin 3 S homeolog)
- lpar1.L (lysophosphatidic acid receptor 1 L homeolog)
- lpar1.S (lysophosphatidic acid receptor 1 S homeolog)
- nck1.L (NCK adaptor protein 1 L homeolog)
- nck1.S (NCK adaptor protein 1 S homeolog)
- nck2.L (NCK adaptor protein 2 L homeolog)
- nck2.S (NCK adaptor protein 2 S homeolog)
- pfn1.L (profilin 1 L homeolog)
- pfn1.S (profilin 1 S homeolog)
- pfn2.L (profilin 2 L homeolog)
- sptb.L (spectrin beta, erythrocytic L homeolog)
- sptbn1.L (spectrin, beta, non-erythrocytic 1 L homeolog)
- sptbn2.L (spectrin, beta, non-erythrocytic 2 L homeolog)
- sptbn4.L (spectrin, beta, non-erythrocytic 4 L homeolog)
- ssh1.L (slingshot protein phosphatase 1 L homeolog)
- ssh2.L (slingshot protein phosphatase 2 L homeolog)
- ssh3.L (slingshot protein phosphatase 3 L homeolog)
- tmod1.L (tropomodulin 1 L homeolog)
- tmod2.L (tropomodulin 2 L homeolog)
- tmod3.L (tropomodulin 3 L homeolog)
- tmod3.S (tropomodulin 3 S homeolog)
- tmod4.L (tropomodulin 4 L homeolog)
- tmod4.S (tropomodulin 4 S homeolog)
- twf1.L (twinfilin actin binding protein 1 L homeolog)
- twf1.S (twinfilin actin binding protein 1 S homeolog)
- twf2.L (twinfilin actin binding protein 2 L homeolog)
- twf2.S (twinfilin actin binding protein 2 S homeolog)
- XB5901009.L (uncharacterized XB5901009 L homeolog)

GO term: regulation of actin cytoskeleton organization
Any process that modulates the frequency, rate or extent of the formation, arrangement of constituent parts, or disassembly of cytoskeletal structures comprising actin filaments and their associated proteins.
Identifier: GO:0032956
Synonyms: regulation of actin cytoskeleton organisation
Parent terms: is a regulation of actin filament-based process; is a regulation of cytoskeleton organization
Regulates: regulates actin cytoskeleton organization
Child terms with annotated genes: regulation of actin filament length (58); regulation of actomyosin structure organization (9); regulation of actin filament organization (72)
